Organism: Homo sapiens
Source: Harmonizome dataset HMDB Metabolites of Enzymes
Set type: metabolite
Association: protein-metabolite associations by manual literature curation
Measurement: association by literature curation

Genes (34):
- APOA1 (apolipoprotein A1)
- APOA4 (apolipoprotein A4)
- APOA5 (apolipoprotein A5)
- APOB (apolipoprotein B)
- APOC3 (apolipoprotein C3)
- APOE (apolipoprotein E)
- CD36 (CD36 molecule (CD36 blood group))
- CEL (carboxyl ester lipase)
- CES1 (carboxylesterase 1)
- CETP (cholesteryl ester transfer protein)
- CPT1A (carnitine palmitoyltransferase 1A)
- CPT1B (carnitine palmitoyltransferase 1B)
- CPT2 (carnitine palmitoyltransferase 2)
- DGAT1 (diacylglycerol O-acyltransferase 1)
- DGAT2 (diacylglycerol O-acyltransferase 2)
- LIPA (lipase A, lysosomal acid type)
- LIPC (lipase C, hepatic type)
- LIPE (lipase E, hormone sensitive type)
- LIPF (lipase F, gastric type)
- LIPG (lipase G, endothelial type)
- LPL (lipoprotein lipase)
- MGLL (monoglyceride lipase)
- MOGAT1 (monoacylglycerol O-acyltransferase 1)
- MOGAT2 (monoacylglycerol O-acyltransferase 2)
- MOGAT3 (monoacylglycerol O-acyltransferase 3)
- MTTP (microsomal triglyceride transfer protein)
- P4HB (prolyl 4-hydroxylase subunit beta)
- PLB1 (phospholipase B1)
- PNLIP (pancreatic lipase)
- PNLIPRP1 (pancreatic lipase related protein 1)
- PNLIPRP2 (pancreatic lipase related protein 2 (gene/pseudogene))
- PNPLA3 (patatin like domain 3, 1-acylglycerol-3-phosphate O-acyltransferase)
- PNPLA4 (patatin like domain 4, phospholipase and triacylglycerol lipase)
- SLC27A1 (solute carrier family 27 member 1)

Gene set: TG(18:4(6Z,9Z,12Z,15Z)/18:4(6Z,9Z,12Z,15Z)/20:5(5Z,8Z,11Z,14Z,17Z))
Link: http://www.hmdb.ca/metabolites/HMDB55503
